Organism: Mus musculus (genes given as human orthologs)
Source: Harmonizome dataset MPO Gene-Phenotype Associations
Set type: phenotype
Association: gene-phenotype associations from phenotyping studies of knockout mice
Measurement: association by various assays depending on phenotype

Genes (7):
- CHRD (chordin)
- DLX5 (distal-less homeobox 5)
- FGF10 (fibroblast growth factor 10)
- FGFR2 (fibroblast growth factor receptor 2)
- GBX2 (gastrulation brain homeobox 2)
- PRRX1 (paired related homeobox 1)
- SIX1 (SIX homeobox 1)

Set: small otic capsule
reduced size of the cartilage or bony capsule surrounding the inner ear mechanism (Mammalian Phenotype Ontology, MP_0006288)
Link: http://www.informatics.jax.org/searches/Phat.cgi?id=MP:0006288
